Organism: Homo sapiens
Source: ChEA3 tissue library, other lower GI
Content: genes co-expressed with the factor in samples of this tissue

Co-expressed genes (300):
TMX4, WSB2, RANBP9, SERTAD2, SERPINB8, GSK3B, SPMIP4, UBE2G1, RRAGC, OCRL, TXNRD1, PPP1R8, C5orf22, TAB2, KPNA1, GID4, CCSER2, RAB6A, CCNY, TFG, GOLGA5, PRKCI, MTRNR2L2, CTD-2010I16.1, EIF5,
DCUN1D3, EFCAB14, SNX6, ARCN1, KAT2B, GOLPH3, AP3M1, PHKA1, ARHGAP42, XPOT, SLAIN2, SC5D, RP11-598P20.3, PAK2, ASAP2, UBQLN1, DESI2, NSF, VAMP3, VTA1, BPGM, KCTD9, RMC1, UBE2J1, AL022067.1,
UBL3, ADAM9, SLC25A43, TAPT1, CCNYL1, SPRED2, SLC49A4, CDC73, ZBTB2, TRIM37, ETF1, KPNA4, PTP4A2, DLAT, SEC24B, SERINC3, RAB12, PYURF, REPS1, CDK8, RAB22A, RALGAPB, SNX7, LLNLR-285B5.1, AK3,
UGP2, RFX7, DCTN4, RAP1A, NEK7, CCDC50, TMEM185B, MAP1LC3B, USO1, LRRC8D, EGLN1, FZD6, TFB2M, CDK15, RNF11, UBE2D3, TAX1BP1, GOLPH3L, PPP3R1, MTMR1, RAB10, EFR3A, KDM1B, ACTR3, HSPA4,
SPIRE1, CRLS1, RCOR1, OSBPL11, SENP1, RNF38, RHEB, HIGD1A, AIDA, ANKRD13A, TMEM47, LPCAT2, ASNS, CSNK2A2, OSTM1, SLC7A11, PPP1R1C, VAMP7, GSKIP, FIGN, GRSF1, SOCS5, MOSPD2, SYNJ1, BROX,
PIP5K1A, LYPD6, GRB10, ABI1, ZXDB, SCRN1, WAC, NARS1, DDX47, SAMD12, PPP2CB, TEAD1, ZBTB21, ADNP2, C6orf120, CUL3, MTMR2, NKIRAS1, TMEM117, BPNT2, GNA13, CHP1, RAB23, TOR1AIP1, TMEM183A,
CRK, PRRC1, UBA3, WNK1, VAPB, XPO7, DCLRE1A, STRN, SYNJ2, UBXN2B, MMGT1, NIPA2, RFK, VPS37A, NMD3, FBXL17, EXD2, MCU, SLC35B3, GPBP1L1, UBQLN2, MEX3C, ZKSCAN8, EPS8, MTM1,
ANKRD28, STK39, PCDHGB5, C5orf15, LYSMD2, OXSR1, TADA1, STS, YWHAG, TRMT1L, FAM171B, TBC1D23, FBXO28, CUL4B, C21orf140, ANKIB1, GNAQ, WDR26, ASPH, CTBS, SS18, TWF1, SLC30A6, CMAS, ASF1A,
G3BP2, TIGD2, LAMP2, SCYL2, PLAA, MTMR12, FGF2, MKX, CCDC6, TPM4, PRMT3, URI1, WDFY1, CPOX, CNST, LSM14A, GLIS3, BCL7B, NECAP1, ZDHHC2, COG6, IARS1, EPRS1, SAV1, ATF6,
MBTPS2, CLIP4, PAIP1, TNKS2, MCUR1, PDCD10, SOS2, AREL1, PEX12, CDK19, TBK1, PPP2CA, GTPBP2, ASB7, PPP1R3D, SLC9A6, GNPTAB, MALT1, MEF2A, EIF4G2, MTMR6, CREBL2, SH3D19, ZNRF2, SCRN3,
NCKAP1, USP14, MARCHF5, CCNI, KPNA3, ANKMY2, PPP3CB, SLC35F2, ITGAV, PRELID3B, MRPL39, BICC1, FOXJ3, DPY19L2P5, MBNL1, TMEM184C, TMX2P1, FECH, ATAD1, CNTF, FRS2, HBS1L, ZNF697, TNPO1, PALS1,
COPB1, SENP2, RWDD4, PICALM, IPO8, PSAT1, GULP1, TCAIM, AHCTF1, KLF11, INTS8, BTBD1, PPTC7, ATMIN, ELOVL5, ZFP91, HMGN1P2, RP11-548H18.2, TP53BP2, STX12, RRM2B, EOGT, CIPC, SEL1L, RTN4

Transcription factor: KCMF1 (potassium channel modulatory factor 1)
